# Smad2

Organism: Mus musculus
Source: miEAA, miRTarBase mature

microRNAs (11):
- mmu-miR-140-3p
- mmu-miR-15a-5p
- mmu-miR-18a-5p
- mmu-miR-18b-5p
- mmu-miR-329-3p
- mmu-miR-362-3p
- mmu-miR-466f-3p
- mmu-miR-466q
- mmu-miR-467f
- mmu-miR-497b
- mmu-miR-669c-3p
